# L-histidine transmembrane transporter activity

Organism: Rattus norvegicus
Source: Gene Ontology annotations
Aspect: molecular function
Evidence codes: IBA biological aspect of ancestor; IDA direct assay; IEA electronic annotation; IMP mutant phenotype; ISO sequence orthology; ISS sequence or structural similarity

Enables the transfer of L-histidine from one side of a membrane to the other. L-histidine is 2-amino-3-(1H-imidazol-4-yl)propanoic acid.

Genes annotated directly (5):
- Slc15a4 (solute carrier family 15 member 4): enables, IMP PMID:9092568; ISS; IBA; IEA; 1 more
- Slc38a3 (solute carrier family 38, member 3): enables, IDA PMID:10619430; IBA; IEA; ISO
- Slc38a5 (solute carrier family 38, member 5): enables, IDA PMID:15218073; ISO
- Slc66a1 (solute carrier family 66 member 1): enables, IBA; ISO
- Slc7a1 (solute carrier family 7 member 1): enables, ISO

Identifier: GO:0005290
Parent terms: is a aromatic amino acid transmembrane transporter activity; is a basic amino acid transmembrane transporter activity; is a L-amino acid transmembrane transporter activity; is a azole transmembrane transporter activity
Child terms with annotated genes: L-histidine, sodium:proton antiporter activity (2)
